# AMOTL1

Organism: Homo sapiens
Source: miEAA, NPInter mature

microRNAs (17):
- hsa-miR-141-3p
- hsa-miR-142-3p
- hsa-miR-185-3p
- hsa-miR-199b-3p
- hsa-miR-200a-3p
- hsa-miR-20b-3p
- hsa-miR-221-3p
- hsa-miR-23b-3p
- hsa-miR-30a-3p
- hsa-miR-30b-3p
- hsa-miR-30c-1-3p
- hsa-miR-30d-3p
- hsa-miR-30e-3p
- hsa-miR-31-3p
- hsa-miR-4325
- hsa-miR-649
- hsa-miR-650
